Relations of Homo sapiens ZKSCAN2 in curated interaction databases, through Pathway Commons

ZKSCAN2 interacts with AURKA (BioGRID) [PMID 28218735]; CEP135 (IntAct) [PMID 35709258]; GLI4 (BioGRID) [PMID 33961781]; LTBP2 (BioGRID) [PMID 33961781]; NOTCH2 (BioGRID) [PMID 33961781]; SMARCA2 (BioGRID) [PMID 31753913]; VIRMA (BioGRID) [PMID 29507755]; ZSCAN32 (BioGRID) [PMID 33961781].